# mutism

Organism: Caenorhabditis elegans
Source: Alliance of Genome Resources disease annotations
Evidence codes: IEA electronic annotation

A speech disorder that involves a complete inability to speak.

Associated genes (1):
- nlr-1 (Neurexin like receptor 1): implicated via orthology, IEA based on CNTNAP2 (Hsa)

Identifier: DOID:4189
Synonyms: Conversion Mutism; conversion mutisms; Elective Mutism; Elective Mutisms; Kussmaul's Aphasia; Kussmaul Aphasia
Parent terms: is a Neurodevelopmental Disorders; is a speech disorder
